Curated Gene Ontology annotations of one organism
Evidence codes: EXP inferred from experiment; IDA direct assay; IPI physical interaction; ISS sequence or structural similarity

negative regulation of glycoprotein biosynthetic process (biological process, GO:0010561)
- nef (Protein Nef): involved in, ISS

protein localization to nucleoplasm (biological process, GO:1990173)
- rev (Protein Rev): involved in, IDA PMID:14644169

regulation of calcium-mediated signaling (biological process, GO:0050848)
- nef: involved in, ISS

symbiont-mediated suppression of host antigen processing and presentation of peptide antigen via MHC class I (biological process, GO:0046776)
- nef: involved in, ISS

symbiont-mediated suppression of host apoptosis (biological process, GO:0033668)
- nef: involved in, ISS

symbiont-mediated suppression of host innate immune response (biological process, GO:0052170)
- nef: involved in, ISS

viral life cycle (biological process, GO:0019058)
- nef: involved in, ISS

ATPase binding (molecular function, GO:0051117)
- nef: enables, ISS

CD4 receptor binding (molecular function, GO:0042609)
- nef: enables, ISS

MHC class I protein binding (molecular function, GO:0042288)
- nef: enables, ISS

RNA binding (molecular function, GO:0003723)
- rev: enables, EXP PMID:18922466; enables, EXP PMID:23972852

protein binding (molecular function, GO:0005515)
- rev: enables, IPI with UniProtKB:P0CG48 PMID:17067581
- tat (Protein Tat): enables, IPI with UniProtKB:P51531 PMID:16601680; enables, IPI with UniProtKB:Q12824 PMID:16601680

protein kinase binding (molecular function, GO:0019901)
- nef: enables, ISS

signaling receptor binding (molecular function, GO:0005102)
- nef: enables, ISS

thioesterase binding (molecular function, GO:0031996)
- nef: enables, ISS

Organism: Human immunodeficiency virus type 1 (CLONE 12)
